Gene set: tRNA (guanine) methyltransferase activity (GO:0016423)
Species: Caenorhabditis elegans
Database: WormEnrichr library Coexpression Predicted GO Molecular Function 2018
Set type: genes predicted for the term from their co-expression with genes already linked to it

Genes (159):
F52B5.2, cyn-9, eif-2A, cdc-25.1, usp-46, bath-41, ufd-3, T12C9.7, cyb-2.1, B0207.6, tut-2, fntb-1, air-1, fan-1, mre-11, exo-3, chn-1, swd-2.2, daf-18, air-2, C55B6.1, tsp-12, nse-1, sqv-7, fbxl-2,
mtg-1, mex-5, inx-14, wago-1, mig-32, abi-1, mrpl-18, skpt-1, sel-10, pgap-1, pold-2, inx-21, fbf-1, cec-10, rad-51, eri-1, natc-1, ani-2, snpc-1.1, ani-3, ccnk-1, puf-7, npp-19, wht-2, rpt-4,
vps-51, plk-1, C24F3.2, ubc-6, orc-1, spn-4, ggtb-1, zhit-1, R05D3.8, mei-1, mct-5, sna-1, gtf-2H3, hop-1, pal-1, ari-1.4, rpt-1, edc-3, aos-1, ruvb-1, bath-42, cogc-2, cyb-2.2, cdk-1, Y55F3AM.9,
mom-2, spsb-2, tdpt-1, C47E12.2, pbs-3, mdt-8, tbg-1, C17G10.1, cpna-3, zyg-11, erl-1, ima-1, oma-2, pas-2, marc-3, gphr-1, cdk-11.1, drp-1, dhhc-3, got-2.1, gen-1, pash-1, gna-2, F55A11.4, pbs-4,
pigv-1, taf-9, zipt-7.1, pie-1, mut-7, atx-3, hda-6, gld-3, fsn-1, samp-1, rtel-1, mig-5, acl-6, him-3, npp-16, rars-2, F52C6.3, F44B9.8, polk-1, ima-2, taf-11.3, ssup-72, rcor-1, parn-2, pgs-1,
C01G5.5, pbs-7, nfyc-1, snpc-1.2, rpt-5, gtf-2E1, cic-1, tbc-2, cpb-3, nth-1, aap-1, rfc-3, sdha-2, mex-6, F56F11.4, fem-2, puf-6, vps-26, psf-1, tbp-1, dut-1, mel-26, rpb-3, spo-11, hpr-17,
pos-1, ooc-3, vps-29, dscc-1, inx-22, zipt-11, exo-1, dvc-1, rpt-2
